Pathway: Trafficking of myristoylated proteins to the cilium
Species: Rattus norvegicus
Database: Reactome, Enrichment Map gene sets
Identifier: 10186461
Note: members projected from human orthologs

Genes (4):
- Nphp3 (nephrocystin 3)
- Unc119b (unc-119 lipid binding chaperone B)
- Arl3 (ARF like GTPase 3)
- Rp2 (RP2 activator of ARL3 GTPase)
